# PBX2 (PBX homeobox 2)

Organism: Homo sapiens
Source: ChEA3, Enrichr query co-occurrence library
Content: the 300 genes that most often appear with the factor in gene lists submitted for enrichment analysis

Co-occurring genes (298):
NCOA3, PXDN, BHLHE40, PKN1, CTDSP2, TRAF3, ITM2C, HOOK2, HHAT, EGR1, DDR2, ZFP36L1, PDPK1, AURKB, JUNB, SMAD3, RARA, LRIG1, CELSR1, BRD2, PRRC2A, GPSM3, HMGA1, MIDN, ETF1,
ZMYND8, MLF2, NCOR2, FANCA, JUND, NFIC, PLEC, TCF7L1, DPYSL2, CDKN1A, PRKCSH, TUBB2A, POLR1G, BCL6, TXNIP, STAT6, RGL2, BTG2, CEBPB, NDRG1, ID3, BAG6, MARCKS, HOOK1, DNPEP,
NEURL1, ZFP36L2, DDOST, KLF6, ARID3A, MRTFA, JUN, EFNA2, VEGFA, DDAH2, DUSP12, CLIC1, CCND1, PBX1, DUSP6, PTP4A3, MEF2D, PRNP, ACTB, ACTN1, AHNAK, FLOT1, DDR1, ARID1A, MARCKSL1,
IRF1, PDLIM7, CIC, FOS, TTYH3, MKNK2, SRCAP, EHMT2, KDM6B, ZFP36, DDIT4, NFIA, STAT1, IRS2, ZBTB4, LASP1, MYC, NOTCH1, ZEB2, TCF7L2, RXRA, RGS2, CCND2, RUNX1, TRIM8,
SSBP3, FOSL2, DNMT3A, DBN1, MYH9, ATF6B, SOX4, FOXO3, RHOB, IER3, SEC14L1, PPP1R18, ARHGEF2, SGK1, CIRBP, ETS1, GNPDA1, MAZ, STAT5B, LMNB1, MCL1, RREB1, ABR, FADS1, PLPPR3,
BCL2L1, STAT3, RALGDS, POLR1B, ZFHX3, SP1, HNRNPD, SRC, LMNA, FASN, KHSRP, RXRB, LEF1, FGFR1, RARG, SMIM29, KLF4, TAPBP, CITED2, ID2, PDCD4, TNS3, B3GNT2, MDC1, INPPL1,
THBS1, ETS2, GSE1, MAP4K4, TSC22D3, PGAP3, CHD3, HEXIM1, TSC22D1, HMGA2, XBP1P1, RNF44, SRF, BCL3, NFKB1, NR2F2, NR4A1, CD44, RERE, FSCN1, AGER, GADD45B, KLF13, FYN, FTH1,
MTCH1, PITRM1, EPRS1, GATD3, FLNB, VIM, CDC25B, PFN1, SRRM2, IGF1R, GNAI2, PIGU, CHD4, AGPAT1, CEBPA, TNRC18, NFIX, PTBP1, PRDM1, JARID2, NRP1, CKB, PPP1R10, BCL9L, C1D,
HSP90AB1, IGF2BP3, LDLR, CSTB, MXD1, LIMD2, SLC16A3, TUBA1A, NR3C1, SERPINB8, CHEK2, EP300, SOAT2, IGF2BP2, PLXNB2, TPM1, CXCR4, SLC2A1, HNRNPU, ETV6, JADE2, UBTF, CTDSP1, NFIB, IRF2BP2,
PATZ1, DDX17, NAP1L1, ITPKB, SIRPA, AGRN, MRPS7, CUX1, ARRDC3, IRF2BPL, PKM, MSL1, MXI1, CTSB, FRMD4A, SLC44A2, RRM2, LONP1, IQGAP2, SERPINH1, MAPK3, HSPA8, THRA, NFKBIA, LDB2,
MDK, POLR2A, FZD2, ARID3B, MELTF, DHRS3, GRN, ITGA5, LPP, FEM1C, GC, MKI67, COTL1, SVIL, ZYX, CHD6, DLEC1, SQSTM1, NDST1, GTF2I, HSPB1, HSP90AA1, ISYNA1, CHD7, ABCA1,
RCC2, SMARCA4, ACTG1, LGALS1, NPPC, TGFBR2, MEF2C, SREBF2, CCND3, ATP1A1, IER2, BTG1, MMP14, RUNX2, LFNG, BCL2, GNAS, NAV2, PLEKHG2, MRPS12, KMT2B, TBL1XR1, PSMB8
